Organism: Homo sapiens
Source: Orphanet rare diseases and associated genes

Associated genes (1):
- HNF1B (HNF1 homeobox B): disease-causing germline mutation(s), PMID:28566479

Disease: Renal dysplasia, unilateral
A form of renal dysplasia (RD) characterized by abnormal or incomplete development of one kidney. Unilateral RD can be segmental, and of variable severity, with renal aplasia corresponding to extreme RD. Patients may be asymptomatic if the contralateral kidney is functional. Even in cases of severe unilateral RD, i.e. renal aplasia, the risk of renal failure in childhood is minimal; however, patients may develop hypertension, proteinuria and renal failure as adults.
Identifier: ORPHA:93172
Parent terms: is a Renal dysplasia
